# LINC02185

Organism: Homo sapiens
Source: Enrichr library lncHUB lncRNA Co-Expression
Set type: genes whose expression correlates most with the named gene across public RNA-seq samples
Resource: https://amp.pharm.mssm.edu/lnchub/

Genes (100):
- ACAT1 (acetyl-CoA acetyltransferase 1)
- ACSS3 (acyl-CoA synthetase short chain family member 3)
- ADGRF5 (adhesion G protein-coupled receptor F5)
- AMPD3 (adenosine monophosphate deaminase 3)
- ANKRD29 (ankyrin repeat domain 29)
- ARHGAP18 (Rho GTPase activating protein 18)
- ARL6 (ARF like GTPase 6)
- ARSJ (arylsulfatase family member J)
- ATP10D (ATPase phospholipid transporting 10D (putative))
- ATP6AP2 (ATPase H+ transporting accessory protein 2)
- ATP6V0A4 (ATPase H+ transporting V0 subunit a4)
- ATP6V0D2 (ATPase H+ transporting V0 subunit d2)
- ATP6V1A (ATPase H+ transporting V1 subunit A)
- ATP6V1B1 (ATPase H+ transporting V1 subunit B1)
- ATP6V1G3 (ATPase H+ transporting V1 subunit G3)
- AVPR1A (arginine vasopressin receptor 1A)
- BSND (barttin CLCNK type accessory subunit beta)
- CA12 (carbonic anhydrase 12)
- CLCNKB (chloride voltage-gated channel Kb)
- CLDN8 (claudin 8)
- CLNK (cytokine dependent hematopoietic cell linker)
- CNTNAP5 (contactin associated protein family member 5)
- CR1L (complement C3b/C4b receptor 1 like)
- DGLUCY (D-glutamate cyclase)
- DMRT2 (doublesex and mab-3 related transcription factor 2)
- DUSP15 (dual specificity phosphatase 15)
- EBF2 (EBF transcription factor 2)
- EPDR1 (ependymin related 1)
- EPS8 (EGFR pathway substrate 8, signaling adaptor)
- ERP27 (endoplasmic reticulum protein 27)
- FGF9 (fibroblast growth factor 9)
- FNIP2 (folliculin interacting protein 2)
- FOXI1 (forkhead box I1)
- FOXI2 (forkhead box I2)
- GABARAPL1 (GABA type A receptor associated protein like 1)
- GALNT17 (polypeptide N-acetylgalactosaminyltransferase 17)
- GCOM1 (GCOM1, MYZAP-POLR2M combined locus)
- GPD1L (glycerol-3-phosphate dehydrogenase 1 like)
- GPRC6A (G protein-coupled receptor class C group 6 member A)
- HEPACAM2 (HEPACAM family member 2)
- HSD11B2 (hydroxysteroid 11-beta dehydrogenase 2)
- INSYN1 (inhibitory synaptic factor 1)
- KIF13B (kinesin family member 13B)
- KIF21A (kinesin family member 21A)
- KLHL3 (kelch like family member 3)
- KLK15 (kallikrein related peptidase 15)
- KRTAP5-8 (keratin associated protein 5-8)
- LAMB4 (laminin subunit beta 4)
- LIMCH1 (LIM and calponin homology domains 1)
- LIN7A (lin-7 cell polarity scaffold A)
- LOC107983987 (small integral membrane protein 34B)
- LRIT3 (leucine rich repeat, Ig-like and transmembrane domains 3)
- LRRC14B (leucine rich repeat containing 14B)
- MAB21L3 (mab-21 like 3)
- MINDY2 (MINDY lysine 48 deubiquitinase 2)
- MOB1B (MOB kinase activator 1B)
- MUC20 (mucin 20, cell surface associated)
- MYO1H (myosin IH)
- MYZAP (myocardial zonula adherens protein)
- NNT (nicotinamide nucleotide transhydrogenase)
- NR3C2 (nuclear receptor subfamily 3 group C member 2)
- OGDHL (oxoglutarate dehydrogenase L)
- OR1L8 (olfactory receptor family 1 subfamily L member 8)
- OXCT1 (3-oxoacid CoA-transferase 1)
- PACRG (parkin coregulated)
- PALM2AKAP2 (PALM2 and AKAP2 fusion)
- PICALM (phosphatidylinositol binding clathrin assembly protein)
- PLA2G4F (phospholipase A2 group IVF)
- PLCG2 (phospholipase C gamma 2)
- PLCL2 (phospholipase C like 2)
- PLEKHB2 (pleckstrin homology domain containing B2)
- PPARGC1A (PPARG coactivator 1 alpha)
- PRDM4 (PR/SET domain 4)
- PRKAG2 (protein kinase AMP-activated non-catalytic subunit gamma 2)
- PTGER3 (prostaglandin E receptor 3)
- PTPN21 (protein tyrosine phosphatase non-receptor type 21)
- PVALB (parvalbumin)
- RCAN2 (regulator of calcineurin 2)
- RHBG (Rh family B glycoprotein)
- RNF152 (ring finger protein 152)
- RTP2 (receptor transporter protein 2)
- SCIN (scinderin)
- SHOC1 (shortage in chiasmata 1)
- SLC16A7 (solute carrier family 16 member 7)
- SLC43A2 (solute carrier family 43 member 2)
- SLC4A1 (solute carrier family 4 member 1 (Diego blood group))
- SLIT2 (slit guidance ligand 2)
- SMIM34 (small integral membrane protein 34)
- STAP1 (signal transducing adaptor family member 1)
- SYNJ2BP (synaptojanin 2 binding protein)
- SYT10 (synaptotagmin 10)
- TBC1D1 (TBC1 domain family member 1)
- TBC1D14 (TBC1 domain family member 14)
- TFCP2L1 (transcription factor CP2 like 1)
- THSD7A (thrombospondin type 1 domain containing 7A)
- TIMD4 (T cell immunoglobulin and mucin domain containing 4)
- TMEM213 (transmembrane protein 213)
- TMEM38A (transmembrane protein 38A)
- TMEM61 (transmembrane protein 61)
- TRIM50 (tripartite motif containing 50)
